Organism: Danio rerio
Source: Gene Ontology annotations
Aspect: molecular function
Evidence codes: IBA biological aspect of ancestor

Genes annotated directly (3):
- abca7 (ATP binding cassette subfamily A member 7): enables, IBA
- abca1b (ATP binding cassette subfamily A member 1b): enables, IBA
- abca1a (ATP binding cassette subfamily A member 1a): enables, IBA

GO term: phosphatidylserine floppase activity
Catalysis of the movement of phosphatidylserine from the cytosolic to the exoplasmic leaflet of a membrane, using energy from the hydrolysis of ATP.
Identifier: GO:0090556
Synonyms: phosphatidylserine floppase activity (cytosolic to exoplasmic leaflet)
Parent terms: is a floppase activity
